Organism: Bos taurus
Source: Gene Ontology annotations
Aspect: molecular function
Evidence codes: IBA biological aspect of ancestor

Genes annotated directly (1):
- HOPX (HOP homeobox): enables, IBA

GO term: histone deacetylase regulator activity
Binds to and modulates the activity of histone deacetylase.
Identifier: GO:0035033
Parent terms: is a enzyme regulator activity
